Organism: Homo sapiens
Source: Harmonizome dataset GO Biological Process Annotations 2025
Set type: biological process
Association: gene-biological process associations from curated gene annotations
Measurement: association by literature curation

Genes (33):
- AP3D1 (adaptor related protein complex 3 subunit delta 1)
- AP3M1 (adaptor related protein complex 3 subunit mu 1)
- AP4M1 (adaptor related protein complex 4 subunit mu 1)
- ATG14 (autophagy related 14)
- BECN1 (beclin 1)
- GCC2 (GRIP and coiled-coil domain containing 2)
- GGA3 (golgi associated, gamma adaptin ear containing, ARF binding protein 3)
- HGS (hepatocyte growth factor-regulated tyrosine kinase substrate)
- IRGM (immunity related GTPase M)
- LAPTM5 (lysosomal protein transmembrane 5)
- M6PR (mannose-6-phosphate receptor, cation dependent)
- NAGPA (N-acetylglucosamine-1-phosphodiester alpha-N-acetylglucosaminidase)
- NCOA4 (nuclear receptor coactivator 4)
- NEDD4 (NEDD4 E3 ubiquitin protein ligase)
- PIK3C3 (phosphatidylinositol 3-kinase catalytic subunit type 3)
- PIK3R4 (phosphoinositide-3-kinase regulatory subunit 4)
- RAB7A (RAB7A, member RAS oncogene family)
- SCARB2 (scavenger receptor class B member 2)
- SMURF1 (SMAD specific E3 ubiquitin protein ligase 1)
- SNX16 (sorting nexin 16)
- SORL1 (sortilin related receptor 1)
- SQSTM1 (sequestosome 1)
- VPS13A (vacuolar protein sorting 13 homolog A)
- VPS13C (vacuolar protein sorting 13 homolog C)
- VPS13D (vacuolar protein sorting 13 homolog D)
- VPS37A (VPS37A subunit of ESCRT-I)
- VPS37B (VPS37B subunit of ESCRT-I)
- VPS37C (VPS37C subunit of ESCRT-I)
- VPS37D (VPS37D subunit of ESCRT-I)
- VPS41 (VPS41 subunit of HOPS complex)
- VPS4A (vacuolar protein sorting 4 homolog A)
- VPS8 (VPS8 subunit of CORVET complex)
- ZFYVE16 (zinc finger FYVE-type containing 16)

Gene set: protein targeting to vacuole
The process of directing proteins towards the vacuole, usually using signals contained within the protein. (Gene Ontology, GO_0006623)
Link: http://amigo.geneontology.org/amigo/term/GO:0006623
